Set: GOBP_NEGATIVE_REGULATION_OF_TRIGLYCERIDE_METABOLIC_PROCESS
Species: Homo sapiens
Database: MSigDB 2026.2.Hs, GO biological process
Description: negative regulation of triglyceride metabolic process
Exact source: GO:0090209

Members (16):
APOC1, APOC3, CIDEC, FBXW7, GPLD1, MIR192, MIR30C1, MIR548P, PAK4, PLIN1, PLIN5, SIK1, SIRT1, SORL1, SREBF1, TMX1
